MOLT13 HAEMATOPOIETIC AND LYMPHOID TISSUE
Homo sapiens, Enrichr library Cancer Cell Line Encyclopedia

Set type: genes highly expressed in a cancer cell line relative to other lines
Resource: https://portals.broadinstitute.org/ccle/home

Genes (287):
SEPTIN1, SEPTIN6, A1BG, ABHD17B, ACAP1, ACSL6, ADA2, ADCYAP1, ADGRF3, ADGRG7, AGBL2, AIF1, ALDH1A2, ANKRD26, AOAH, APOL3, AQP4-AS1, ARHGAP19-SLIT1, ARPP21, ATP2A3, ATP6AP1L, ATP6V0A4, ATP6V1G2, B4GALT6, BAHCC1,
BCL11B, BLK, BRIP1, BTN1A1, C20orf203, C2orf80, CAPN11, CAPN14, CARINH, CARMIL2, CASC15, CCR9, CCSAP, CD1A, CD1B, CD1C, CD1E, CD244, CD247, CD28, CD300A, CD34, CD3D, CD3E, CD3G,
CD5, CD7, CD93, CD96, CDK5RAP3, CELF5, CHI3L2, CHRNA9, CLDN5, CLEC3A, CLEC4A, CMAHP, CMTM2, CPA3, CR2, CSRNP2, CTSW, CXorf65, CYMP, CYTH1, DCAF7, DDX42, DDX5, DNAJB7, DNTT,
DPEP2, E2F2, ERG, ERVFRD-1, ETV5, EWSR1, FAM124B, FAM30A, FAM66C, FAM90A1, FLT1, FMO6P, FSIP1, GIMAP1, GIMAP6, GIMAP7, GLYATL2, GP5, GPR174, GPR65, GRAP2, GUSBP5, GVINP1, GZMA, HDAC4,
HEMGN, HPGDS, ICOS, IGHV1-69, IGHV3-9, IGLL1, IKZF2, IL4, IL40, INSL3, IPCEF1, ITK, ITM2A, JAK3, KCNK17, KCNMB1, KLHL3, KLRB1, KMT2A, KRT1, KRT84, LAX1, LCK, LCT, LDLRAD4,
LEF1, LHFPL1, LIG4, LINC00528, LOC100128288, LOC100128590, LOC100128751, LOC100129597, LOC100130275, LOC100130503, LOC100130872, LOC100329135, LOC100505576, LOC100505725, LOC100505878, LOC100506124, LOC100506582, LOC100506606, LOC100506762, LOC100506776, LOC100506816, LOC100507106, LOC100507600, LOC257358, LOC283693,
LOC389043, LOC400680, LOC439949, LOC440117, LOC619207, LOC641518, LOC646576, LOC646627, LOC728606, LOC729296, LOC79015, LRRC70, LSP1, LST1, LTB, MED12L, MIR646HG, MPP1, MSR1, MTF2, MYO1H, NBEAL2, NFATC3, NFE2, NKG7,
NKTR, NLRC3, NME9, NOTCH1, NRXN2, NTNG2, OBI1, OGN, P2RY10, PCNX4, PDE7A, PECAM1, PIKFYVE, PLCG1, PLCH1, PRKCQ, PROZ, PRR9, PSTPIP1, PTBP2, PTGDR2, PTPRC, PVRIG, RAB37, RAG1,
RCBTB2, RGL4, RGS18, RHEX, RHOH, RHOU, RNASE6, SASH3, SCN7A, SELL, SELP, SEMA4D, SH2D1A, SH2D3C, SH3TC1, SIGLEC17P, SIRPG, SLA, SLA2, SLAMF6, SLC18A2, SLC25A42, SLC4A8, SLC7A3, SLIT1,
SMIM24, SOAT2, SPNS3, ST18, STAT5A, STK11IP, SVOPL, TAS2R14, TBC1D10C, TBCD, TCF7, TESPA1, TFAP2E, THEMIS, TIA1, TIGD4, TMC8, TMIGD2, TNRC6C, TOGARAM2, TRAT1, TRAV12-3, TRAV13-2, TRAV22, TRBC2,
TRDC, TSIX, TSPAN7, TTLL2, UBASH3A, UMOD, UMODL1, UNC13D, USP20, USP44, USP6, VN1R1, VPREB1, XPNPEP2, XYLT1, YPEL1, ZAP70, ZBTB16, ZBTB49, ZKSCAN7, ZNF135, ZNF154, ZNF257, ZNF354C, ZNF418,
ZNF423, ZNF445, ZNF461, ZNF491, ZNF519, ZNF548, ZNF549, ZNF577, ZNF678, ZNF793, ZNF831, ZP1
